Organism: Homo sapiens
Source: Harmonizome dataset TISSUES Curated Tissue Protein Expression Evidence Scores
Set type: tissue
Association: protein-tissue associations by integrating evidence from manual literature curation
Measurement: association by literature curation

Genes (13):
- ATP2B1 (ATPase plasma membrane Ca2+ transporting 1)
- CCL28 (C-C motif chemokine ligand 28)
- DBN1 (drebrin 1)
- DLX5 (distal-less homeobox 5)
- ITGA11 (integrin subunit alpha 11)
- ITGA7 (integrin subunit alpha 7)
- LRP5 (LDL receptor related protein 5)
- MSX2 (msh homeobox 2)
- NAA15 (N-alpha-acetyltransferase 15, NatA auxiliary subunit)
- OMD (osteomodulin)
- RUNX2 (RUNX family transcription factor 2)
- XRCC5 (X-ray repair cross complementing 5)
- XRCC6 (X-ray repair cross complementing 6)

Gene set: osteoblast
A cell from which bone develops; a bone-forming cell. (BRENDA Tissue and Enzyme Source Ontology, BTO_0001593)
